# PMC3568013-1471-2105-13-128-S6.xls-STK24-Unnamed 8 STK24

Organism: Homo sapiens
Source: Enrichr library Rummagene kinases
Set type: gene sets mined from supplementary tables of open-access papers
Resource: https://rummagene.com/

Genes (29):
A1CF CC2D1A CSE1L DDX5 FAM184A FASN G3BP2 HNRNPA1 HNRNPA1L2 HNRNPA1L3 JHY KCNK6 MCM7 MOB4 PDCD10 PDCD6IP PPP2CA PPP2R1A PPP2R1B RTRAF SLMAP STK24 STRIP1 STRIP2 STRN
STRN3 STRN4 SYNCRIP TAOK2

Study: PMC3568013
